Disease: Pseudo-fractures
Species: Homo sapiens
Database: DisGeNET, all sources
UMLS: C4021028
Class: Anatomical Abnormality

Score 0.1 to 0.3 (2):
- DMP1 (dentin matrix acidic phosphoprotein 1)
- ENPP1 (ectonucleotide pyrophosphatase/phosphodiesterase 1)

Score below 0.1, mostly text-mined (8):
ALPP, ATHS, SLPI, CCL27, ATRNL1, PDLIM3, NAT10, ASRGL1
